Organism: Homo sapiens
Source: Gene Ontology annotations
Aspect: biological process
Evidence codes: IEA electronic annotation; ISS sequence or structural similarity

Genes annotated directly (1):
- HEY1 (hes related family bHLH transcription factor with YRPW motif 1): involved in, ISS

Genes annotated directly: involved in, ISS; IEA (6):
BMPR1A ACVRL1 HEY2 ENG DLL4 RBPJ

GO term: dorsal aorta morphogenesis
The process in which the anatomical structures of the dorsal aorta are generated and organized. The dorsal aorta is a blood vessel in a single-pass circulatory system that carries oxygenated blood from the gills to the rest of the body. In a single-pass circulatory system blood passes once through the heart to supply the body once.
Identifier: GO:0035912
Parent terms: is a aorta morphogenesis; part of dorsal aorta development
